Gene list: EHMT2-AS1
Species: Homo sapiens
Database: Enrichr library lncHUB lncRNA Co-Expression
Set type: genes whose expression correlates most with the named gene across public RNA-seq samples
Resource: https://amp.pharm.mssm.edu/lnchub/

Genes (100):
- RBM14 (RNA binding motif protein 14)
- VARS1 (valyl-tRNA synthetase 1)
- AGPAT1 (1-acylglycerol-3-phosphate O-acyltransferase 1)
- TFAP4 (transcription factor AP-4)
- ZNF408 (zinc finger protein 408)
- TIGD5 (tigger transposable element derived 5)
- CHERP (calcium homeostasis endoplasmic reticulum protein)
- SKIC2 (SKI2 subunit of superkiller complex)
- TMEM201 (transmembrane protein 201)
- TRAIP (TRAF interacting protein)
- PRR7 (proline rich 7, synaptic)
- ZNF414 (zinc finger protein 414)
- CSNK2B (casein kinase 2 beta)
- TWNK (twinkle mtDNA helicase)
- RPS10 (ribosomal protein S10)
- PCIF1 (phosphorylated CTD interacting factor 1)
- TBL3 (transducin beta like 3)
- UCKL1 (uridine-cytidine kinase 1 like 1)
- PRR19 (proline rich 19)
- POLR2I (RNA polymerase II subunit I)
- CPSF1 (cleavage and polyadenylation specific factor 1)
- ABCF1 (ATP binding cassette subfamily F member 1)
- SCRIB (scribble planar cell polarity protein)
- BANP (BTG3 associated nuclear protein)
- CHTF18 (chromosome transmission fidelity factor 18)
- PRRC2A (proline rich coiled-coil 2A)
- SMARCA4 (SWI/SNF related BAF chromatin remodeling complex subunit ATPase 4)
- TAF6L (TATA-box binding protein associated factor 6 like)
- ENTREP3 (endosomal transmembrane epsin interactor 3)
- SAMD1 (sterile alpha motif domain containing 1)
- CCDC71 (coiled-coil domain containing 71)
- RFX1 (regulatory factor X1)
- MAZ (MYC associated zinc finger protein)
- ZMYM3 (zinc finger MYM-type containing 3)
- USP21 (ubiquitin specific peptidase 21)
- CTU1 (cytosolic thiouridylase subunit 1)
- MUTYH (mutY DNA glycosylase)
- RBM10 (RNA binding motif protein 10)
- PRR3 (proline rich 3)
- ZBTB45 (zinc finger and BTB domain containing 45)
- FARSA (phenylalanyl-tRNA synthetase subunit alpha)
- ZNF696 (zinc finger protein 696)
- ANKRD16 (ankyrin repeat domain 16)
- CEP131 (centrosomal protein 131)
- MEN1 (menin 1)
- FBXW9 (F-box and WD repeat domain containing 9)
- GTF2H4 (general transcription factor IIH subunit 4)
- DHX34 (DExH-box helicase 34)
- EHMT2 (euchromatic histone lysine methyltransferase 2)
- WDR24 (WD repeat domain 24)
- ZNF574 (zinc finger protein 574)
- ZNF282 (zinc finger protein 282)
- RAVER1 (ribonucleoprotein, PTB binding 1)
- ABHD16A (abhydrolase domain containing 16A, phospholipase)
- TEX22 (testis expressed 22)
- TRIM27 (tripartite motif containing 27)
- RUVBL2 (RuvB like AAA ATPase 2)
- PUF60 (poly(U) binding splicing factor 60)
- OTUB1 (OTU deubiquitinase, ubiquitin aldehyde binding 1)
- ZC3H3 (zinc finger CCCH-type containing 3)
- SETD1A (SET domain containing 1A, histone lysine methyltransferase)
- ZNF213 (zinc finger protein 213)
- RPS2 (ribosomal protein S2)
- DIPK1B (divergent protein kinase domain 1B)
- BTBD2 (BTB domain containing 2)
- LSM2 (LSM2 homolog, U6 small nuclear RNA and mRNA degradation associated)
- COPS7B (COP9 signalosome subunit 7B)
- ZNF579 (zinc finger protein 579)
- ATP6V1G2-DDX39B (ATP6V1G2-DDX39B readthrough (NMD candidate))
- ZBTB12 (zinc finger and BTB domain containing 12)
- DXO (decapping exoribonuclease)
- MAP1S (microtubule associated protein 1S)
- ZBTB9 (zinc finger and BTB domain containing 9)
- ARHGAP39 (Rho GTPase activating protein 39)
- BAG6 (BAG cochaperone 6)
- FAAP100 (FA core complex associated protein 100)
- ATF6B (activating transcription factor 6 beta)
- DCAF15 (DDB1 and CUL4 associated factor 15)
- ZNF628 (zinc finger protein 628)
- ATP13A1 (ATPase 13A1)
- ABHD16B (abhydrolase domain containing 16B)
- PTPN23 (protein tyrosine phosphatase non-receptor type 23)
- PRMT1 (protein arginine methyltransferase 1)
- PARS2 (prolyl-tRNA synthetase 2, mitochondrial)
- SOX12 (SRY-box transcription factor 12)
- RPUSD1 (RNA pseudouridine synthase domain containing 1)
- MLST8 (MTOR associated protein MLST8)
- ZNF653 (zinc finger protein 653)
- UBL7 (ubiquitin like 7)
- CAD (carbamoyl-phosphate synthetase 2, aspartate transcarbamylase, and dihydroorotase)
- ZNF777 (zinc finger protein 777)
- TRIM39-RPP21 (TRIM39-RPP21 readthrough)
- MTA1 (metastasis associated 1)
- VPS52 (VPS52 subunit of GARP complex)
- RPS10-NUDT3 (RPS10-NUDT3 readthrough)
- NELFE (negative elongation factor complex member E)
- NELFA (negative elongation factor complex member A)
- TMEM39B (transmembrane protein 39B)
- ZNF205 (zinc finger protein 205)
- DHX30 (DExH-box helicase 30)
